Organism: Canis lupus familiaris
Source: Gene Ontology annotations
Aspect: biological process
Evidence codes: IBA biological aspect of ancestor; IEA electronic annotation; ISS sequence or structural similarity

Genes annotated directly (1):
- PODXL (podocalyxin like): involved in, IBA; IEA; ISS

Genes annotated directly: involved in, IEA (6):
B4GALNT2, WNT1, CDH1, JAG1, GTPBP4, NF2

Further genes annotated to more specific terms (88):
A0A8I3RXZ7, ADAMTS18, ADTRP, AKNA, ALOX12, ANXA1, APOA1, ARG1, ASCL2, ASS1, BMP4, BTLA, CBL, CCL21, CCL28, CD274, CD69, CD80, CD86, CD9, CEBPB, CRTAM, CSK, CTLA4, CTSG,
CXCL12, DAPL1, DUSP3, FGL1, FOXJ1, FOXP3, GLI3, GLMN, HAVCR2, HMGB1, IHH, IL1RN, IL2, IL4I1, IRF1, JAK3, LAG3, LAX1, LGALS3, LGALS9, LOC106559612, LOC119875990, LOC484314, LOC607055, LOXL3,
MAD2L2, MAPK7, MIA3, MYADM, NEXMIF, NOTCH1, PAG1, PDCD1LG2, PLA2G2D, PLA2G2F, PLA2G5, PRKAR1A, PRKCD, PRNP, PTPN22, RC3H1, RC3H2, RGCC, SDC4, SH2B3, SMAD7, SOCS5, SPI1, STAT5A, TBX21,
TGFB1, TIGIT, TIPE2, TMEM131L, TMX1, TNFRSF14, TNFRSF21, TRPV4, VSIG4, VSIR, VTCN1, WNK1, ZBTB7B

GO term: negative regulation of cell-cell adhesion
Any process that stops, prevents or reduces the rate or extent of cell adhesion to another cell.
Identifier: GO:0022408
Synonyms: down regulation of cell-cell adhesion; down-regulation of cell-cell adhesion; downregulation of cell-cell adhesion
Parent terms: is a negative regulation of cell adhesion; is a regulation of cell-cell adhesion
Regulates: negatively regulates cell-cell adhesion
Child terms with annotated genes: negative regulation of cell-cell adhesion mediated by integrin (1); negative regulation of homotypic cell-cell adhesion (6); negative regulation of heterotypic cell-cell adhesion (5); delamination (3); negative regulation of leukocyte cell-cell adhesion (70); negative regulation of cell-cell adhesion mediated by cadherin (5)
